Compound: RS67506
Species: Homo sapiens
Database: Probes & Drugs

Targets (15):
- ADRA1A (adrenoceptor alpha 1A): biochemical pActivity 6.4
- ALDH1A1 (aldehyde dehydrogenase 1 family member A1): biochemical pActivity 5.2
- CYP2C19 (cytochrome P450 family 2 subfamily C member 19): biochemical pActivity 5.0
- CYP2C9 (cytochrome P450 family 2 subfamily C member 9): biochemical pActivity 6.6
- CYP2D6 (cytochrome P450 family 2 subfamily D member 6 (gene/pseudogene)): biochemical pActivity 4.9
- CYP3A4 (cytochrome P450 family 3 subfamily A member 4): biochemical pActivity 4.8
- HTR1A (5-hydroxytryptamine receptor 1A): biochemical pActivity 5.7
- HTR2A (5-hydroxytryptamine receptor 2A): biochemical pActivity 6.0
- HTR2C (5-hydroxytryptamine receptor 2C): biochemical pActivity 5.7
- HTR3A (5-hydroxytryptamine receptor 3A): biochemical pActivity 5.75
- HTR4 (5-hydroxytryptamine receptor 4): agonist; biochemical pActivity 8.6
- IMPA1 (inositol monophosphatase 1): biochemical pActivity 4.5
- KMT2A (lysine methyltransferase 2A): biochemical pActivity 5.6
- MEN1 (menin 1): biochemical pActivity 5.6
- SIGMAR1 (sigma receptor chaperone 1): biochemical pActivity 7.6
